# Peripheral schwannoma

Organism: Homo sapiens
Source: Human Phenotype Ontology gene annotations

The presence of a peripheral schwannoma.

Genes with this phenotype in their diseases (4):
- COQ6 (coenzyme Q6, monooxygenase): Full schwannomatosis (ORPHA:93921, frequent)
- LZTR1 (leucine zipper like post translational regulator 1): Full schwannomatosis (ORPHA:93921, frequent)
- NF2 (NF2, moesin-ezrin-radixin like (MERLIN) tumor suppressor): Full schwannomatosis (ORPHA:93921, frequent); Full NF2-related schwannomatosis (ORPHA:637, frequent); NF2-related schwannomatosis (OMIM:101000)
- SMARCB1 (SWI/SNF related BAF chromatin remodeling complex subunit B1): Full schwannomatosis (ORPHA:93921, frequent); SMARCB1-related schwannomatosis (OMIM:162091, 2/2)

Identifier: HP:0009593
Parent terms: is a Neoplasm of the skin; is a Schwannoma
